Organism: Caenorhabditis elegans
Source: Gene Ontology annotations
Aspect: molecular function
Evidence codes: IBA biological aspect of ancestor; IEA electronic annotation

Genes annotated directly (1):
- tkt-1: enables, IEA; IBA

GO term: transketolase activity
Catalysis of the reversible transfer of a 2-carbon ketol group (CH2OH-CO-) from a ketose phosphate donor to an aldose phosphate acceptor.
Identifier: GO:0004802
Parent terms: is a transketolase or transaldolase activity
